Fatty acid-binding protein 1 (FABP1)
Therapeutic Target Database, successful target

Gene: FABP1
Synonyms: L-FABP; FABP1; 14-kDa fatty-acid binding protein; 14 kDa selenium-binding protein
Function: Binds free fatty acids andtheir coenzyme A derivatives, bilirubin, and some other small molecules in the cytoplasm. May be involved in intracellular lipid transport.

Drugs by highest clinical status
Approved: FENOFIBRIC ACID (inhibitor)
Withdrawn from market: INDOPROFEN (inhibitor)
Investigative: 1-anilinonaphthalene-8-sulfonic acid (inhibitor); OLEIC ACID (inhibitor)
